# EIF5A2

Organism: Homo sapiens
Source: Harmonizome dataset Pathway Commons Protein-Protein Interactions
Set type: interacting protein
Association: protein-protein associations from low-throughput or high-throughput protein-protein interaction data
Measurement: association by data aggregation

eukaryotic translation initiation factor 5A2.  (NCBI Entrez Gene Database, 56648)

Genes (639):
ACADM, ACOX1, ACTA2, ACTB, ACTBL2, ACTN1, ADAR, AGL, AGO1, AGO2, AGO3, AHCY, AHNAK, AIFM1, ALB, ALDH1B1, ALDH2, ALDH3A2, ALDH9A1, ALDOA, ALDOC, ALYREF, AMPD1, ANK2, ANXA1,
ANXA2, ANXA4, ANXA7, APOBEC3B, ARF1, ATG3, ATG4A, ATG4B, ATG7, ATP1A1, ATP5F1A, ATP5F1B, ATP5F1C, ATP5MG, ATP5PO, BAG4, BASP1, BCKDHA, BEND5, BRIX1, BUB3, C18orf32, C1QBP, CAD, CALM1,
CALML5, CALR, CANX, CAPZB, CARM1, CAT, CBR3, CCT2, CCT3, CCT4, CCT5, CCT6A, CCT7, CCT8, CDC5L, CDK2, CDK4, CFL1, CHTOP, CIAO2B, CIRBP, CIZ1, CKB, CLIC1, CLINT1,
CLTC, CLTCL1, COPB1, COXFA4, CPSF6, CRKL, CSNK2A1, CSNK2A2, CSTB, CTPS1, CTSA, CTSD, CUL3, CUL4B, CYP2C8, CYP4Z2P, DAP3, DARS1, DAZAP1, DCC, DCD, DDB1, DDOST, DDX1, DDX17,
DDX20, DDX21, DDX3X, DDX5, DENND3, DGAT2L7P, DHPS, DHX15, DHX30, DHX8, DHX9, DLAT, DLD, DNAJA1, DNAJB1, DNAJC10, DNAJC7, DOCK7, DOHH, DOK1, DSC2, DSG1, DSP, DUT, DYNC1H1,
ECH1, EEF1A1, EEF1A1P5, EEF1A2, EEF1B2, EEF1G, EEF2, EFTUD2, EIF2B1, EIF2B2, EIF2B4, EIF2S2, EIF2S3, EIF3E, EIF4A1, EIF4E3, EIF5A, EIF5AL1, ELAVL1, ENO1, ENO2, EPDR1, EPPK1, EPRS1, ERH,
EWSR1, EXOSC2, EXOSC9, EZR, F7, F8, FAM91A1, FASN, FLCN, FLG2, FLNA, FLNB, FLNC, FNIP1, FOXK1, FOXK2, FTSJ3, FUS, FYCO1, G3BP1, GABARAP, GABARAPL1, GABARAPL2, GAPDH, GART,
GFAP, GMDS, GMPS, GPC6, GRB2, GRWD1, GSN, GSTP1, GTF2I, GYG1, GYS1, H1-1, H1-10, H1-2, H1-6, H2AC4, H2BC13, H2BC21, H4C6, HACD3, HADHA, HADHB, HNRNPA0, HNRNPA1, HNRNPA2B1,
HNRNPA3, HNRNPAB, HNRNPC, HNRNPCL1, HNRNPD, HNRNPDL, HNRNPF, HNRNPH1, HNRNPH2, HNRNPH3, HNRNPK, HNRNPL, HNRNPM, HNRNPR, HNRNPU, HNRNPUL1, HNRNPUL2, HPRT1, HSD17B10, HSD17B4, HSP90AA1, HSP90AA2P, HSP90AB1, HSP90AB2P, HSP90B1,
HSPA1B, HSPA1L, HSPA4, HSPA4L, HSPA5, HSPA6, HSPA7, HSPA8, HSPA9, HSPB1, HSPD1, HSPE1, HSPH1, IGF2BP1, IGF2BP3, IGHG2, IGHM, IGKV1-5, ILF2, ILF3, IMPDH2, IPO5, IQCB1, IQGAP2, IQSEC1,
IRS4, JUP, KARS1, KBTBD6, KCTD17, KEAP1, KHDRBS1, KHSRP, KLHL12, KPNA2, KRT1, KRT10, KRT13, KRT14, KRT16, KRT17, KRT2, KRT24, KRT27, KRT3, KRT4, KRT5, KRT6A, KRT6B, KRT6C,
KRT71, KRT75, KRT76, KRT77, KRT82, KRT9, KYAT3, LDHA, LDHB, LETM2, LGALS3BP, LGALS7B, LGMN, LMNA, LRRC47, LSM2, LTV1, LYAR, MAP1A, MAP1B, MAP1LC3A, MAP1S, MAP4, MAP7D1, MAPK1,
MARCKS, MARS1, MAT2A, MATR3, MCCC2, MCM3, MCM5, MDH2, MDM2, MIF, MOV10, MPP1, MRPS11, MRPS14, MRPS22, MSH6, MTAP, MTHFD1, MTHFD1L, MYBBP1A, MYCBP2, MYH10, MYH14, MYH9, MYL6,
MYO1B, MYO1C, NACA, NAP1L1, NBR1, NCOA5, NCOA7, NEDD4, NEK1, NEK9, NFKB1, NIF3L1, NIPSNAP1, NIPSNAP2, NME1, NONO, NPM1, NSMAF, NTN1, NUCLEOLIN, NUDT1, NUDT21, NUP210, NUP214, NUP88,
NXF1, OAT, OPTN, PABPC1, PABPC4, PABPN1, PAICS, PALS2, PCBD1, PCBP1, PCBP2, PCBP3, PCMT1, PCNA, PDCD6, PDCD6IP, PDIA3, PDIA6, PDXK, PEF1, PFN1, PFN2, PGAM1, PGAM2, PGAM4,
PGK1, PHB1, PHGDH, PIK3CA, PIK3R2, PIP, PKM, PKP1, PLEC, PLOD1, PLOD3, PLS3, POF1B, POFUT2, POLR2A, PPA1, PPIA, PPP1CA, PPP1CB, PPP1CC, PPP2CA, PPP2R1A, PPP2R2B, PRDX1, PRDX2,
PRDX3, PRDX4, PRDX6, PRKAR2A, PRKCI, PRKDC, PRMT1, PRMT5, PRPF19, PRPF38B, PRPF39, PRPF6, PRPH, PRRC2C, PSMA6, PSMB1, PSMB2, PSMB5, PSMC3, PTBP1, PTBP2, PTK2, PTMA, PURA, PWP1,
QPCT, RAB15, RAB1A, RAB30, RAB33B, RAB39A, RAB7A, RANBP6, RASSF1, RASSF5, RBBP4, RBBP6, RBM12B, RBM14, RBM15, RBM15B, RBM22, RBM3, RBM34, RBM39, RBMX, RBMXL2, RCBTB1, RCC2, RCN2,
RDX, RNPS1, RO60, RPL10A, RPL10L, RPL11, RPL12, RPL13, RPL13A, RPL14, RPL15, RPL18, RPL18A, RPL19, RPL21, RPL22, RPL23, RPL23A, RPL24, RPL27, RPL28, RPL3, RPL30, RPL31, RPL36,
RPL38, RPL4, RPL5, RPL6, RPL7A, RPL8, RPLP0, RPLP1, RPLP2, RPN1, RPS10, RPS13, RPS14, RPS16, RPS17, RPS18, RPS19, RPS2, RPS20, RPS23, RPS24, RPS3, RPS4X, RPS5, RPS6,
RPS7, RPS8, RPS9, RPSA, RPTN, RRP1, RSL1D1, RTCB, RUVBL1, RUVBL2, S100A11, S100A16, S100A8, S100A9, SAFB, SAFB2, SAMHD1, SDHA, SDHB, SEC23A, SEC24A, SEC24B, SEC24C, SEC61A1, SERBP1,
SERPINB13, SERPINB2, SERPINB3, SERPINB4, SET, SF3A1, SF3B3, SFN, SFPQ, SLC25A13, SLC25A3, SLC25A5, SLC25A6, SMARCC2, SNRNP200, SNRNP70, SNRPB, SNRPC, SNRPD1, SNRPD2, SNRPD3, SNRPE, SNRPF, SNRPG, SPTAN1,
SPTBN1, SQSTM1, SRP14, SRP9, SRPX, SRRM2, SRRT, SRSF1, SRSF10, SRSF2, SRSF3, SRSF4, SRSF5, SRSF7, SRSF9, SSB, SSBP1, SSR4, STBD1, STK3, STK4, STRBP, SUPT16H, SYNCRIP, TAF15,
TAGLN2, TARDBP, TBC1D2B, TBK1, TCP1, TECR, TENM3, TEX10, TF, TFG, TGM1, THOC6, TIA1, TIAL1, TIMM50, TMED10, TMEM160, TNRC6B, TOP1, TPI1, TPR, TRA2A, TRAP1, TRIM21, TRIM28,
TRIM41, TUBA1C, TUBA3C, TUBA4A, TUBB, TUBB1, TUBB2A, TUBB4B, TUFM, TXN, U2AF2, U2SURP, UBA52, UBC, UBE2L3, VDAC2, VHL, VIM, VTN, WBP2, WDR11, WDR45B, WDR77, XRCC6, XRN2,
YAE1, YBX1, YLPM1, YTHDC2, YWHAB, YWHAE, YWHAG, YWHAH, YWHAQ, YWHAZ, ZCCHC8, ZNF326, ZNF384, ZNF638

Link: http://www.ncbi.nlm.nih.gov/gene/56648
